HSFY1 (heat shock transcription factor Y-linked 1)
Homo sapiens, ChEA3 tissue library, heart

Content: genes co-expressed with the factor in samples of this tissue

Co-expressed genes (300):
GABARAPL3 RP11-360D2.1 AC087499.9 TRBV11-1 RP4-710L4.2 RBMY2AP TTTY25P OR6F1 CSNK1A1P3 IGHJ3 GUSBP8 OR13Z2P SLC22A12 RP11-576N17.2 OR5AK1P OR1P1 RP1-172H20.4 RBMY2CP RBMY2DP CTC-312O10.2 ST13P11 MRPL42P4 FGF7P2 FAM25EP RPSAP65
OR7E66P OR8B1P TP53TG3GP CDC50CP ST13P10 UGT1A4 C11orf97 CUBNP3 TRAJ54 GS1-124K5.8 PMCHL1 ATP8A2P1 NUTF2P3 SPATA20P1 RP11-72I2.1 GS1-21A4.2 LSP1P2 CIBAR1P1 RP11-481L19.3 OR4C9P RP11-597A11.4 OR2A5 AC171558.1 UGT2B25P HMGN2P4
OR56A1 TAS2R1 TRDJ2 RP11-307F22.2 SNAPC5P1 RP11-402P6.9 HMGN2P47 OR4A42P VENTXP6 RP11-645C24.4 OR51C1 C16orf82 HNRNPA1P37 HOATZ RP1-20N18.10 CRCT1 CCND2P1 RP11-513O17.1 IGKJ4 RP11-704M14.2 RP11-481L19.2 RP11-241I20.5 TMEM247 RP11-112J1.3 RP11-1094M14.7
UGT2B11 VN1R37P PRR13P1 SLC22A6 CASP1P2 AMY1A OR7E104P RP11-166N6.3 HMGN2P30 HMGN2P35 RP11-265D19.6 RPL32P9 NKX6-2 RP4-758J24.4 ENPP7P7 RP11-477J21.2 RP11-244K5.6 RP11-100G15.10 HLA-DQB2 ZPR1P1 AP000343.1 RP11-529H20.3 RPL23AP23 AKR1C4 AMY1B
RP11-456J20.1 RP11-402P6.13 RP13-52K8.1 HMGN2P40 DNMT3L TMED11P CCDC175 ETDB FERD3L IGHJ4 RBMY2BP RP11-132M7.2 HOXB7 CTC-250P20.2 HMGN2P36 RP11-159H22.1 AKAP17BP RP11-192N10.2 STPG2 CTC-527H23.1 VN1R104P RP11-404P21.9 AC007040.11 RPL23AP65 RPL23AP32
OR4C10P H2AZP1 FDPSP7 HMGN2P38 ANKRD20A1 RP11-368M16.7 RPL23AP86 NBPF4 RP11-322E11.6 CSNK1A1L FAM86KP C5orf67 SEPTIN7P6 PFN1P10 WHR1B LRRC36 RP11-58C22.1 MT1CP RP11-342A23.1 CTD-2568A17.1 PCBP2P1 FAM238B BEND3P2 DNAJB8 STARD6
PSMA2P2 COXFA4L3 RP11-98L12.2 SCIMP TCAM1P OR5H7P HMGB3P20 RP11-24H1.1 UBE2L2 VN1R34P RP11-323I15.3 CLEC20A MRGPRX4 ARSLP1 RP11-515E23.1 RP11-214K3.25 RP11-613H2.1 OR6M2P ST13P15 MTATP6P29 ANTXRLP1 OR5AH1P OR4B2P OOSP1P2 RBM8B
RP11-119J18.1 RP11-466F5.6 ZNF101P2 KRT89P RP11-294C11.1 RP3-369A17.2 AC005838.2 NBEAP1 AL450992.6 RP11-113K21.3 OR4A46P ADAM20 RP11-741G21.1 RP1-37E16.12 AC092798.2 TSSK2 RNF126P1 OR52V1P GS1-600G8.4 RP11-402G3.5 RP11-506B6.7 UBE2Q2P11 ANKRD20A11P LILRA4 MT1XP1
RP11-12A20.11 FDPSP4 RPL13P6 AC008694.3 AC025263.3 MCFD2P1 NUTF2P2 USP9YP13 LDC1P AC005752.10 CTD-2134P3.2 RP11-686G8.1 AC073464.11 SLC25A24P2 RP11-464D20.2 RP11-340E6.1 RP13-210D15.9 IGKJ2 RP11-385J1.3 HSPD1P6 CPHL1P OR4N2 CICP20 OR14A2 CLEC12B
RP3-401D24.1 DNAAF1 FAM90A26 RP11-807E13.2 LGALS9B PPP1R2P10 BPIFB1 AC007272.3 RSU1P2 ASS1P10 CTD-2207L17.1 RSU1P3 NCAPGP2 CXorf49 CXorf49B ZNF839P1 RP11-618P13.1 KRT8P47 GJB5 RP11-18B3.2 NCOR1P1 RP11-434D12.1 HMGN2P27 RP13-228J13.10 PTMAP4
KRT18P60 IGHE OR10D1P LRRD1 AC130709.1 ST13P6 CICP4 RNF2P1 RP11-69A21.2 SLC25A52 TP53TG3B UGT2B15 AC114737.3 PA2G4P4 PRYP3 TSGA13 AC006115.6 RAB40AL RPL23AP69 KRT6B RP11-702H23.2 UHRF2P1 ACSM5P1 SPINK13 ANKRD20A3P
AC068831.11 RP3-391O22.3 HNRNPCP3 PARP4P3 TRPV5 RPL37AP8 AC018735.1 BMS1P12 SLC25A24P1 RP11-433C9.3 CFAP99 OR1R1 AC009963.3 RP11-131M6.1 RP3-370M22.8 RP11-690I21.3 KCNK4 UGT2B26P GHRHR OR6U2P SFTA2 FDPSP3 RP11-472I20.5 RP1 RP11-680E19.1
